microRNA set: GO0010763 positive regulation of fibroblast migration
Species: Mus musculus
Database: miEAA, miRWalk GO mature

microRNAs (4):
mmu-miR-145a-5p, mmu-let-7b-5p, mmu-miR-324-3p, mmu-miR-143-3p
